17322061
Homo sapiens, miEAA, miRBase Pubmed precursor

microRNAs (4):
- hsa-mir-376c
- hsa-mir-376b
- hsa-mir-376a-1
- hsa-mir-376a-2
